DISEASES Text-mining Gene-Disease Association Evidence Scores
Organism: Homo sapiens
Source: Harmonizome
gene-disease co-occurrence scores from text-mining biomedical abstracts

EGFR (squamous blepharitis)
MBD5, KERA, BGN, HBEGF (exposure keratitis)
PITX1 (gallbladder papillomatosis)
POMC (basophil adenoma)
ASS1, SLC25A13, ASL, OTC, BECN1 (citrullinemia; An urea cycle disorder that involves the accumulation of ammonia in the blood. (Human Disease Ontology, DOID_9273))
HBA1, HBA2, F8 (thyroid angiosarcoma; A thyroid sarcoma and angiosarcoma that results_in a high prevalence of iodine-deficient goiter. (Human Disease Ontology, DOID_4514))
SMUG1 (parapharyngeal meningioma)
APEH (barbiturate dependence; A drug dependence that involves the continued use of barbiturates despite problems related to use of the substance. (Human Disease Ontology, DOID_2575))
RB1 (extraocular retinoblastoma; A retinoblastoma that has spread from the soft tissues surrounding the eye or to the optic nerve beyond the margin of resection to other parts of the body. (Human Disease Ontology, DOID_4656))
ALMS1, SLC4A4, RPGR, KCNJ11, INS, LEP (alstrom syndrome; An autosomal recessive disease that is characterized by multiorgan dysfunction. The key features are childhood obesity, blindness due to congenital retinal dystrophy, and sensorineural hearing loss with autosomal recessive inheritance and has_material_basis_in mutations in the ALMS1 gene. (Human Disease Ontology, DOID_0050473))
CSN1S1 (chronic tympanitis)
CD79A, CXCL8, TNF, IL1B, TGFB1 (exudative glomerulonephritis)
PCP2 (bruxism; A sleep disorder that involves involuntarily grinding or clenching of the teeth while sleeping. (Human Disease Ontology, DOID_2846))
TNNI3, SMUG1 (epicardium cancer)
SPARC, BMP2, ALPG, ALPP, ALPL (tooth ankylosis; OMIM mapping confirmed by DO. [LS]. (Human Disease Ontology, DOID_12661))
ALPG, ALPP, ALPL (cervix erosion)
HBA1, F8, HBA2, PGR, CD34, ERBB2 (breast angiosarcoma; An angiosarcoma and sarcoma of breast and vascular neoplasm of breast that is located_in the cells that line the blood vessels within the breast or underarm area. (Human Disease Ontology, DOID_4511))
C1QTNF12, STIM1, CALB1, PVALB (breast fibrosarcoma)
ITGA2, FOS (acute pericementitis)
ATP2A1, ATP2A2 (brody myopathy; OMIM mapping confirmed by DO. [SN]. (Human Disease Ontology, DOID_0050692))
UBA52, ACP3 (apocrine adenoma)
MS4A2 (hand dermatosis)
WIPF2, ATP12A, ATP4A, SMUG1, POMC (laryngeal tuberculosis; A pulmonary tuberculosis causing granulomatous leisons in the larynx resulting from an inflammation caused by mycobacteria leading to hoarseness, dysphagia and odynophagia. (Human Disease Ontology, DOID_1583))
FOXRED1, KRT84, KRT83, NOTCH1, FTL, FTH1 (petroclival meningioma)
ERBB4 (vaginal carcinosarcoma)
ACP3 (epiglottis cancer)
CHGA (liver leiomyosarcoma; A leiomyosarcoma and sarcoma of liver that is located_in the liver. (Human Disease Ontology, DOID_5296))
F8, HBA1, HBA2, VWF, CD34 (spleen angiosarcoma; An angiosarcoma and hemangioma of intra-abdominal structure and malignant soft tissue neoplasm of the spleen that results_in a nonhematolymphoid malignant neoplasm of the spleen. (Human Disease Ontology, DOID_265))
SYP, GFAP, CHGA, SMUG1 (cellular ependymoma)
GJB2, GJB6, GJB4, GJA1 (bart-pumphrey syndrome; OMIM mapping confirmed by DO. [SN]. (Human Disease Ontology, DOID_0050658))
